lower dorsal perifornical nucleus
Mus musculus (genes given as human orthologs), Harmonizome dataset Allen Brain Atlas Adult Mouse Brain Tissue Gene Expression Profiles

Set type: tissue
Association: gene-tissue associations by differential expression of gene across tissues
Measurement: gene expression by in situ hybridization

High expression (466):
MMRN1, EPPIN-WFDC6, LGALS2, POLDIP3, COLEC11, ZAN, ADGRG6, C4orf33, FGL1, ZNF112, NR5A1, RD3, QRFP, FEZF1, GRAMD1A, PMCH, EPO, TUBAL3, ZBTB5, UCP1, AMHR2, NENF, HCRT, KRT34, PHOSPHO2,
EFNA2, BPI, IL27RA, ASCL2, SHCBP1L, CDH4, ITIH1, DGKA, RALB, ITGA10, NAGS, TAOK2, EIF3H, ALK, FAIM, SLC1A4, ESYT3, PKD1L1, NIPAL4, CMTR1, KLHL25, IL36A, NDFIP1, EEF2KMT, GABRP,
CPLANE1, RDH12, SLC22A24, SEMA4F, NTAN1, TYR, ATXN1, DAXX, PCYOX1, TEAD2, GPR50, TENT5A, RAB27B, PCTP, RPS15, COPG1, ITGB6, BCAP29, RPL3L, ADRA2A, NKAIN2, EXOC7, ARMC2, CHRM5, UGT1A4,
SPON2, RFC5, ZNF519, ABCC9, TMEM150B, DES, CEP68, GPR62, BRD1, ACTBL2, CTDSPL2, FAM53A, TBPL2, XPC, CCL24, PSMG1, C9orf152, STAG3, BMPER, SLC16A3, ALDH3B1, IFI44L, DDX55, YOD1, TMEM183A,
GASK1A, C10orf90, RCCD1, GNAI2, ZNF202, ZNF267, FBXW10, REXO2, NTPCR, NOC4L, GPR149, NDN, EPHX3, PITHD1, CHAF1A, KISS1R, TNFRSF13C, RRP7A, BARX2, C5, NR2C1, TXNDC5, N4BP1, NMRK1, PDIA2,
DNAJB8, CLDN12, DAPK2, VWC2, AP2S1, EMC8, AP1S3, DAAM1, ANAPC5, SETD1A, EHHADH, POLD4, REV3L, MTTP, GRHL2, PAFAH1B2, MPO, THY1, PEX3, NAPEPLD, RBM27, DHX57, ZHX1, OR9Q1, CENPN,
PNMA8B, NFKB2, MYG1, SYPL2, SULT2B1, DSCAM, LRRC58, EXOSC7, NT5DC1, TACR3, ADAMTS18, FOXM1, LTF, GPS1, SSR1, CUTC, EPS8L3, AHCY, RRM2B, VAX1, PRRT4, NOPCHAP1, CCDC73, KMT5C, GOLGA7,
TRIM39, GALNS, GTF3C2, NSUN2, TOX4, TRIM50, CNOT10, FBXO17, SART1, ZC2HC1B, NRXN1, CDHR2, RXFP3, MBL2, GEMIN4, BAG2, TMPRSS7, COG2, KIF17, TMEM266, TOMM20, TRHR, URB1, RRS1, SZRD1,
OS9, LDOC1, RRP12, FCRL5, GGA2, TMBIM6, PLAC8, DARS2, VAT1, PCSK1, RPF2, CPSF4, N4BP2L1, TFAP2B, MPL, TBC1D10C, GYS2, NIT2, CCDC178, PDIA6, NAA20, KIF16B, FAIM2, LARS2, TMEM190,
ITGAD, NGB, ANKRD2, ATOH1, OTP, SLPI, GALNT2, GSTZ1, RPN2, GNA12, RETN, DPP7, RIPK2, IDH1, CTXN2, SLC25A38, CXCL17, KIFAP3, TBL3, CDC42EP2, CD46, ELL3, NR0B1, SEC61A2, CCT6B,
ALDH1B1, LY96, PEBP4, MTIF2, TOP3A, F2RL2, OR51E1, DICER1, DNAJC13, GALR1, ECEL1, ZNF407, GSTP1, UBE3A, PEG10, WRNIP1, EDN3, MMP7, ADGRG2, NUCB2, ZCCHC3, ORMDL1, ONECUT1, FRMD8, YIPF5,
LAPTM5, ETS2, TMEM186, CCDC138, BRWD1, ARAF, IGF1, RAB5A, RAB39B, TMEM179, PRSS50, BBOX1, LRRC10, PPP1R26, CPEB2, VPS11, LCN8, DUSP19, SALL3, ARVCF, SENP7, GUCD1, MEIG1, ERP29, NEMP2,
CDC27, BSPRY, ZMYM5, KIAA0930, FLT3LG, DEPTOR, PRRX1, TRAPPC14, AURKC, CBX5, P2RX2, RHBDD2, ZFR, CRHR2, NUP58, DYNC2LI1, EIF3M, PRMT1, CRYZL1, TRIP6, FAM53C, AP4M1, KIF15, BLOC1S3, SSH3,
MAGED1, VPS28, MTX2, NPY2R, MORN1, CNOT6L, GAL, DYNC2H1, B4GALT3, XPO6, RIPPLY2, DNTTIP1, PIGL, EEF1G, POLE3, KAZN, KANSL1, ZNF394, PGAP1, SLC37A1, TTC7A, ADCYAP1R1, ZSCAN10, MESD, CHRNA10,
WFDC5, TRIM17, OPRM1, CLRN3, RASSF1, TNFSF14, LETMD1, TCF3, PHRF1, GALNT1, SOFU1, PCCA, SSR4, C8orf82, CLDN4, HAP1, XPO1, SLC24A1, MCEMP1, SST, ISL1, PARP8, PAF1, LRRC45, FBXO21,
WSB1, BPIFB1, ZBTB24, LIN28B, C22orf23, BCAM, RFXANK, ZSCAN20, GPALPP1, KLRG1, SELP, CISH, ATP13A4, SETDB2, SNRNP70, RTL3, IL7R, AAMP, ARL6, SLC22A17, RING1, SH3KBP1, ZXDC, PIK3IP1, MEFV,
EPCAM, TLR9, MOSPD2, SLC44A2, DCLRE1B, PBLD, AMACR, LGALS8, INTS9, SLC67A1, TEX22, HOXA10, GTF2H1, TMX1, CRYBG2, CHD1L, ASIC3, P3H3, MOSMO, ANXA13, ULK3, CNR2, NEUROG3, CDH3, KDELR2,
SLAMF1, MEMO1, CDK5RAP3, ZFP92, PDS5B, ZNF655, DOK3, STARD3NL, IFT27, UPP2, SCP2, MS4A7, FBXL20, UMOD, MLANA, GPR132, RNF7, FBXO10, CPLANE2, CDKN2C, VTI1B, FFAR2, BLCAP, ORMDL3, SPINT2,
CFAP161, BAIAP2L2, HNRNPD, OXT, TUBG2, RAB3IL1, BRWD3, LOC728392, COL22A1, TNPO1, RAB31, CACNA2D1, GTF2H2, TAC1, MSH4, TAF4

Low expression (514):
C12orf42, SCTR, MAN1C1, ABCA6, ASB11, SUCNR1, FBXO27, CCR9, CNEP1R1, OTC, KCNMB2, CLRN1, HOXA6, OR2C1, PCGF3, DUSP12, APOL2, CDKL4, ACOT1, ZNF438, GLT1D1, PIGO, PLEKHG5, BDKRB2, LRP4,
PPARGC1B, GIMAP1-GIMAP5, CCNE1, COPS9, PEX26, GPR151, NFATC4, CCNO, GZMA, PIH1D1, F7, PLGRKT, HOXC4, CLDN14, SELENOI, COQ3, MIX23, ISG20L2, GMPPB, ZSCAN30, PRKD2, OTOP1, ETFB, LIAT1, TPCN1,
LRRTM3, DPPA2, DOCK8, GRAMD2A, TSPYL5, NR2C2AP, CFLAR, LSR, MCCC1, SLC25A46, MXD1, GNAL, AMBN, KRT35, UQCC6, RAD52, PCGF5, MESP1, TMEM154, POFUT4, CSTF1, EPHX4, COL4A6, CCNY, TRIM16,
PAIP1, NOX1, MFRP, CSNK1G3, RBIS, KRT16, CA5B, RAPGEF2, MAGEB18, SP7, HOXD1, CENPO, NLRP2, TP53INP2, TNS4, SLC35E2B, CAPN1, MYH13, ACAT2, ANKRD12, SPICE1, FBXL15, NEDD1, SKP2, PRADC1,
EAF1, KCNK6, PGBD1, EGLN3, MED26, ZNF770, CCNA1, MTFP1, MAN2A1, SNX17, PCIF1, MYRFL, ZNF780B, POLR2G, EGR2, KIAA1614, DHX38, YBX2, ACOT4, GAPDH, SLC37A4, CFL2, SLC35C1, PLEKHO2, ZNF317,
PPP1R3D, GID4, CYP2U1, NDST3, RFT1, SHOX2, KCND1, TMEM132C, KLF8, A4GNT, TMEM42, CFAP251, IER5, GCFC2, SLC37A2, POLL, OR1J1, MARCHF9, TAS2R38, UBE2U, MEX3C, TICAM2, KDM4C, UBTD2, KIF9,
QRICH1, WDR64, CCDC126, BTBD10, SCNN1A, COQ8A, ADAMTS20, HELQ, RABEP1, LRIG2, NUDT22, SEMA3E, ADGRA2, PAWR, FBXW7, TMED6, NPLOC4, SCUBE3, LRCH4, ZNF384, RABGAP1, COL5A1, JAK1, GXYLT2, ACBD5,
DDX28, RPAIN, IFT46, VPS36, IRF4, RTP2, ANGPTL4, NIF3L1, YEATS4, FUT9, ATAD2, ZC3HAV1L, GAB3, GTSF1L, VWA3B, TG, SMOC2, IL5, HSD17B1, TRIML1, FAM171A2, ORC6, KHDC4, RIBC1, PRPS2,
RNASEH1, ATP6AP2, GLT8D2, MYOG, CBX6, RFC2, YAE1, LOC100652824, LSMEM1, FBXO46, STRIP2, PRR29, ARV1, GIPR, MFAP3L, ASCC1, PBX2, GFRAL, C3, PKD1L3, QTMAN, PKP4, STK24, MCHR1, ZDHHC8,
HOXD8, TFDP2, SSTR5, S100A3, MAP1LC3A, PTPRE, KLHDC7A, GPR158, RPS6KA3, ORC1, KCNS2, PATJ, PLEKHA5, CEP57, JMJD4, NOL10, ZNF282, RUMY1, SPPL2C, ABRAXAS1, KIF1C, SAXO2, FAM90A1, SGMS2, RGS6,
EFHC1, JAGN1, FGD3, UBXN1, VRTN, FAR2, SYDE1, EXOC2, PTCHD4, GPR18, ZIC2, MRPS2, PTK7, MANEA, BSN, C3orf18, ZC3H12C, FBXW9, OGFRL1, PATE2, OSM, PTCD3, EDEM3, PRRG2, OGFOD2,
TRADD, CCL25, KBTBD12, IKZF5, GPR39, GPCPD1, NDUFAF4, BTBD2, PTPN7, TTPA, ANKLE2, TRIM6, POU2F3, PTRH1, ANKMY1, STBD1, POLR1B, FBXO24, FXYD3, ATG12, TTC9, DGKZ, SPATA21, ZBTB17, EQTN,
GDF2, EN1, JMJD6, PCDHA6, PGS1, BIRC7, SLC38A5, NLN, ITGA9, ABHD6, ZBTB45, WRN, LRRIQ3, G6PC2, ALG1, TOMM22, KYAT3, COQ6, KRT79, STPG3, CCL3L3, KRT82, FILIP1, NT5C1A, CKLF,
BMPR1B, TCF12, TBP, GBP6, STK10, MUC20, CAP2, IRAK4, HOXD12, CFAP299, HYAL2, DDX49, MSL1, SACK1H, WTAP, ACKR4, LOC100132146, PREX2, ZFAND1, WDR44, TRIM33, TMTC2, EPHA2, LSM14B, SUPT4H1,
DPM2, OR51S1, TADA1, MYF5, ARHGAP42, TREML1, LZTS2, RMND5A, ZNF212, SEC14L3, TXLNA, XTBD1, DLGAP3, PTCHD3, PKN3, DHRS4, C4orf36, ANXA11, FNDC4, BLM, NDUFC1, SPIC, FRMPD4, ST6GALNAC2, SCN8A,
ORC2, RHOBTB1, PTPN4, PODN, GFOD1, PPP3CC, AFAP1, TMEM256, NSMF, KLRG2, RNF182, VAMP5, PTPRS, IQCK, PAQR9, KRT15, NAALADL2, FOXRED2, AHDC1, DEXI, SOAT1, CEL, IFT88, PRCP, EEF1AKMT2,
ACTR6, SLC6A2, C11orf87, ENDOV, ZC3H4, COIL, ABHD17A, MLXIP, MLLT6, ARL14EP, FMR1, OR51A7, TMED5, RAB7A, STAB2, BTBD8, XPOT, PRKCD, UBE2G1, WDTC1, DHPS, WNT7A, GAB2, FAF1, EIF1AY,
GALR3, RPS18, BCOR, SCUBE2, PLEKHD1, SLAIN2, HK3, KIF27, BAP1, PSENEN, LTB, EEF1D, MKNK2, CCDC13, ARHGEF28, BZW2, CBLB, CFL1, MDFIC, EDN1, GK, TMEM238, AIFM1, AMPD1, SF3B4,
NECAP2, DENND4C, CASQ1, VPS13A, GPKOW, SCUBE1, RAB11FIP5, HPS4, WDFY2, FPGT, CCDC174, MIEF1, C6orf15, C16orf46, PACSIN3, KSR1, MYBPHL, OR1L8, ARID5A, ZKSCAN3, LGI2, RBPJ, DDX25, GTPBP3, GLRX2,
SLC38A9, TAF1B, KCNU1, PRAM1, LOC101928220, STAR, PLEK, KRTAP15-1, DIPK2A, TBXA2R, TSEN54, GRB14, TIMM21, CPAP, PDCD1LG2, BDP1, ARHGEF37, C10orf62, SNX32, SLC7A6OS, ST3GAL6, BDKRB1, VGLL3, WDR89, OARD1,
TBC1D9, MCU, CLEC5A, RGS12, ZMYM1, CPM, C8B, OR10W1, LRRC8B, GREB1, FAM91A1, SCN3A, PDE7A, TAS2R39
